Set: IKZF2
Species: Homo sapiens
Database: Harmonizome dataset JASPAR Predicted Human Transcription Factor Targets 2025
Description: IKAROS family zinc finger 2 (Helios). This gene encodes a member of the Ikaros family of zinc-finger proteins. Three members of this protein family (Ikaros, Aiolos and Helios) are hematopoietic-specific transcription factors involved in the regulation of lymphocyte development. This protein forms homo- or hetero-dimers with other Ikaros family members, and is thought to function predominantly in early hematopoietic development. Multiple transcript variants encoding different isoforms have been found for this gene, but the biological validity of some variants has not been determined. [provided by RefSeq, Jul 2008] (NCBI Entrez Gene Database, 22807)
Link: https://ncbi.nlm.nih.gov/gene/22807
Set type: transcription factor
Association: target gene-transcription factor associations predicted using known transcription factor binding site motifs
Measurement: association by computational motif search

Genes (2500):
RNFT2, SPRING1, NME8, H4C15, SCNN1G, FOXK1, KCNK15, ENPP6, TARM1, NOD2, SERPINF2, SLCO2B1, PPAN-P2RY11, HMGCL, PRDM11, VAV1, SLC1A4, SIGLEC15, TSPYL2, TG, BTN2A2, DNAJC5, XAGE1A, DENR, RPL15,
RSPO3, BAIAP2L1, CT45A8, CIROZ, ACSL4, CD163L1, TYRO3, CMBL, CHRNG, LUZP4, ALDOB, MAGEB17, SFTPA2, SCO2, USP27X, FAM110A, CDH24, SLC38A1, ATP2B4, IRAK3, CORIN, IL36RN, OR10H5, STK39, CCNI,
IQUB, CNRIP1, PCDH10, TSPY10, NANOS2, CT45A10, DIAPH1, GRIK5, MDGA2, BOLA2B, ABCB9, SBNO1, TMEM164, PKMYT1, NANOS3, FAM25G, POLM, SPPL2A, TBC1D9, RGL2, SMG7, NUDT21, AFMID, IL3RA, LIN7A,
CHAF1A, AURKAIP1, CD207, XPNPEP2, ISY1-RAB43, OR10Q1, GHSR, PRKCA, ZSCAN18, TICAM1, MOGAT2, SLC6A4, ARHGAP10, BLM, SESN2, GCGR, POLK, MSRB2, AMIGO1, STIMATE, STIMATE-MUSTN1, LEMD2, LNX2, DMRTC2, POU4F3,
MGAT5B, BRAT1, LINC02893, TXN2, HOMER2, ZNF841, AUP1, ZNF432, HTRA2, PPIC, EFCAB6, STK4, DCAF12, SQSTM1, ZNF296, ITPK1, TESK2, LHFPL3, PDE8B, TRAF6, PRPF40A, RAG1, UCMA, PTGES3L, TFAP4,
ARRDC2, BCCIP, SOWAHC, SEPTIN10, CLCN2, TMF1, PROC, SUMO2, PTPRA, MAX, B4GALT5, TK1, GPR152, CT45A7, LGALS12, RINL, ARHGEF1, SND1, APRT, UBE2Z, ULK1, SMOX, CMTM7, MARVELD1, CABP4,
GIGYF2, SETD1B, HAPLN4, EPS8L2, N4BP1, SAMD5, ARFRP1, SLC43A1, CORO1B, PRMT8, NHSL1, HPCA, ZFPM1, OGFOD1, FLII, MMP28, CREB3L4, SPATA19, FA2H, DCD, VSIG10L, PPP1R12A, CLN3, KCND1, SLC25A2,
URB1, FKBP1A, ZNF646, ZNF668, VTA1, IRAK1, ACAP2, AKAIN1, ARHGAP6, LYPD4, ADAM29, EGFL7, ZEB1, ARMCX4, LOXL3, RUMY4, TARS1, TIAL1, UXT, BAZ2A, GALNT15, ERAP1, GPR55, POTEB3, STPG4,
CD2BP2, RORA, SETX, NUDT18, MED14, PRR14, SLC6A1, SUGT1, SLIT3, CNIH3, ZNRF3, GTF2F1, VGF, PRKD2, TSHZ3, ANO7, HDAC5, UBR5, YJU2, TEX9, PTGES3L-AARSD1, AADACL3, RUNDC1, PYM1, HLA-F,
CPT2, ZNF544, SPATA2, SERPINA2, RSPH1, GAPVD1, ATP6V0B, SNX33, PPP6R1, NUP98, SOWAHD, NABP2, PGAP2, TYW3, ZFYVE28, ANKRD45, SPINK2, UBE2L5, OR10S1, GDF6, VWA7, MPG, ASPHD2, DTNBP1, FAM234A,
PLAA, XPO5, GPC4, OR1F1, FCRL1, XKR7, LTC4S, MPPED2, MYCBP2, PSTPIP1, REXO2, PGA3, LDB2, DUSP13B, SLC39A13-AS1, ARL16, LINC02762, RUFY4, TIMM50, MMP19, TEX13A, ANTXR1, CCL17, RGS12, RBP5,
ZNF761, NUTF2, PLEKHA3, MRGPRE, THBD, ASTN1, GAL3ST3, SNX6, SEMA6D, ZNF440, SMPD1, TEX12, CDH15, ZMIZ2, GHDC, CHRDL2, FBRS, STAU1, NRAS, NCF4, SLPI, NECTIN4, PRAG1, RAB4A-AS1, CCDC137,
TSTD1, PMEPA1, SETD7, TRIM10, FBXL17, SRGAP2B, COX17, P3H4, SEMA4A, MEIS3, MRGPRG, OTOP1, RCOR2, IVNS1ABP, RNF135, ICAM3, RNF141, ZNF501, ZDHHC12, MTMR9, STK24, MRPL30, LINS1, PTRH1, MRPS21,
ABCC3, LTBP3, RFX4, CACNA2D4, VPREB3, XPO7, CLCF1, RASIP1, SLC35B4, SH3BGRL3, SOX6, MOCOS, CERT1, TBC1D3I, HNRNPA0, NUP155, HTR1A, LRRC4B, SHBG, CD33, GJB4, DUSP12, PEMT, NR1H4, DTX3,
FOXD4L4, FOXD4L3, POU2F1, ZNF705B, RNF144B, E2F4, HNRNPF, NALF2, ABHD17A, ITGB1BP1, ZNF45, SBNO2, ZDHHC7, ZNF787, STBD1, INPP5F, MRPS18C, AVL9, NPAS3, CPSF3, SRMS, P2RY1, AVPR1B, CPEB4, RAB5A,
CMC1, AGPAT2, NLRP3, FYCO1, ANKRD44, SNRNP25, SMG1, SLC37A1, KIF9, PCDHA4, H2AC11, SPRED2, USP32, ETF1, B3GNT8, NUDT14, CBY3, UBAP2, ZMPSTE24, WBP1L, POC1B-GALNT4, NTAN1, FBXL18, MCF2L, AKAP9,
WDR35, CALCR, PSME4, ACYP2, GRID1, AAMP, PABPC1, TOR1AIP2, PABIR2, CDH13, IRX5, PROCA1, IFI27L2, PPP2R5E, EOGT, SDCBP2, DPM1, MOCS3, MINDY3, H3C7, ARPC4-TTLL3, TP53RK, NOP16, KBTBD8, DYNLL1,
IMP4, SYCP2, ING1, ZNF227, FSTL1, KIAA1191, ELOF1, AZIN2, PJA1, STARD3, DCAF1, TMEM35B, CLSTN1, ADCY8, TMEM208, ZNF212, ACAD10, REV1, POLL, C6orf89, CMTR2, WSB2, PEX10, CAMK1, MEGF9,
GATA5, LRIF1, NCOA4, GRIN2B, ZIC4, UBXN1, ARSD, NID2, COMT, MYEF2, EML3, P4HA1, CRYZ, LTF, PILRB, CHI3L2, VMA22, RAB6A, PPP1R12C, FBXL15, HIGD2A, TCP1, GCHFR, SMAD2, MCRIP2,
PADI2, TIMM17A, APOC1, SGK3, OXER1, GEMIN4, NCEH1, LRRC63, CNOT6, TOX4, NAT8, ZNF366, GNB3, CD22, KRTAP4-3, S100A5, GUCY2F, PGAP1, TTL, SIRPB1, MAMSTR, LEPROT, PIK3R1, NOL6, SPDYE8,
DCLRE1B, MRM1, ZNF780A, AP1G1, FAM111A, P2RX1, OR9A2, TAF2, ZNF319, OPN1SW, RPL38, LRRC53, ATPAF1, PUS7L, NDUFAB1, SLC7A10, CFAP73, ACP7, PPP2R3B, MESP2, PKIA, BMP3, SHISA5, PIRT, ST6GALNAC1,
CHST4, UNC5C, MRGPRD, ZNF83, CNTNAP1, OR2M7, SLC24A5, CIB4, MAGEC1, LYPD6, SNAI2, BTBD10, MC2R, NUDT19, RALGAPA2, ADAMTS4, PIGU, PRKAG3, PRB2, SAMD15, RBPMS, APOBEC3D, SCN4B, NMBR, R3HCC1L,
OXLD1, TMBIM4, ZSCAN12, NFS1, ROMO1, GHRL, H3C13, DCTN5, PCDH12, ZC3H18, CCM2, PRSS27, AIRE, RNF6, DCDC2, MRPL53, ATP9B, SOCS4, DESI2, RAB3GAP2, GPC2, CTSZ, TDRD10, DEFB4A, LUC7L,
NRL, IL1RAP, PTBP3, RPE, DBT, DERL3, SHE, NUDT17, MAGED4, ZNF101, PDZD8, RENBP, ZNF747, CCDC13, ANGPTL8, KCNMA1, NPDC1, CHD3, BTG1, ADAP2, CD27, SNAPC5, TMED8, KRT7, TTBK1,
PRR29, GNAT2, ZNF48, HAVCR2, NKAPL, MEP1B, ITK, EOLA2, PPP1R13B, HOXB3, PSMB3, ZNF652, ERG, UBA6, MRPL13, ANKRD66, PCYOX1L, ZP4, IPO4, KANSL3, TRIM49D2, TCEAL2, NDUFV2, PTAFR, PTGES,
PPARG, BYSL, MED20, VCX2, FER1L5, VCX3A, DIP2A, SPATS1, ERO1B, PABIR3, NR1D2, FOXS1, ALPL, SLC36A2, PPP3CA, IL27, PSG4, TPTE2, RNASEH2C, PABPN1L, ENO2, CCL14, ZMYND11, SNN, TEX36,
GRIP2, KRTAP13-3, G6PC3, NKD2, RTP3, TREML2, SLC44A3, S100A8, S100A4, S100A3, APOBR, EIF4G2, TRA2A, GABRA3, MSN, LILRB4, SLC16A2, ZNF467, NR1H3, HRH2, PTPRH, LCTL, SOAT2, USP48, MYH6,
PDE4D, TMEM276-ZFTRAF1, MRPS34, GSKIP, ULK4, HAUS2, LRRC57, DMAP1, LSM1, VIPAS39, SYT12, NMUR1, XKR5, NICN1, CHCHD2, PPIB, DHDDS, SRRM2, LDLR, CDC25B, CCDC86, TENM3, CPSF7, DCTD, GOSR2,
COX20, SDHAF2, CENPB, SF3A3, LAMTOR4, AMOT, FKBP10, ABI2, RIPK2, ATF6B, CDCA5, ZFPL1, GPATCH2L, LMNB2, OPHN1, METTL14, RFX6, SPNS1, ADAMTS7, GZF1, GTF3C2, PLCXD1, YTHDF3, SPAG7, FTHL17,
SATB1, CAVIN1, NCAPH2, CNOT4, ZNF284, PINX1, SEZ6L, ACSS1, KCTD12, ZNF785, ATAT1, ZNF564, TRIB2, ATAD3A, PLEKHM1, NUDCD3, CYP4F11, SLC26A6, TRIP4, NETO1, RRN3, ZCWPW1, CATSPERG, CCDC88C, VPS33B,
ODAD1, TTLL13, PACSIN2, MEIS1, PDCL, SUN2, PPY, AMACR, NEFM, IDH3B, SSH2, CSNK2A2, KCNIP4, LMBR1, DNAJC1, KCNJ6, AMBRA1, SERPINE1, COL4A5, SIX5, RBBP7, RPS17, CDK5, MYH11, DNAL4,
VDAC2, LEAP2, ELOVL6, SUCLG1, H2BC12, ZNF723, CLUH, HS3ST6, ACTR1B, GPALPP1, SLC25A19, PRRG3, COL13A1, KLHL10, NCOA1, FCHSD2, RIC8B, SV2A, DENND4B, TUBB3, PDZD2, GPR162, LILRA6, AP3B2, TMEM47,
ZNF600, MCFD2, CIAO3, LRATD2, ZNF836, EXOSC10, NR6A1, SFRP2, MROH7, CYSLTR2, KLHL9, TRERF1, CABP7, ATRAID, ATP2A1, S100A9, FAM221B, AIFM2, TMEM176B, IFITM1, ACTA1, LTB, DLST, LCE3B, YIPF6,
NAXE, CARD19, ZNHIT1, DDOST, MAN2C1, SMIM12, CHERP, PPP1R15B, PIK3C3, ESRP2, RAMAC, MORN1, HCK, TASP1, NAPRT, NT5C, RPS19BP1, PRR33, PPHLN1, MPLKIP, YAF2, AP1S2, EMC4, TBC1D5, F8A1,
GDNF, RRP36, F8A2, CZIB, ADAMTS17, SH3BGRL, UBTD1, OLFML2A, ETFB, COA5, GABRA6, TRANK1, EFHB, SVEP1, TMEM11, GKN1, PRR3, METAP1, RPL26, SLC1A5, APH1A, SIGLEC14, CSAD, DNAH7, PERP,
PCDH8, SIGLEC5, TERT, OSBP, CTBP1, CAMTA2, ITM2C, RAB22A, ACD, AK1, CIB2, NOL10, EIF2S2, SACK1G, IDH3A, CHEK2, RPL7L1, MISP3, TAF11L7, RNF103-CHMP3, RYR3, SLC35F5, AP2A2, NPAS4, CHAD,
SASS6, SOX30, ZNF407, IDNK, HACD4, HARBI1, RNF32, INTS6, YWHAZ, SIRT6, GFAP, ANKRD24, TRMT13, BRME1, SYT6, SHANK2, FAIM2, ENTPD7, USHBP1, XYLB, RELL1, PRLHR, CFAP43, FAM131C, DNAAF9,
SYP, KCNN1, CRTAC1, CXCR4, GOLT1A, TPR, BMP1, SMURF1, B3GALT1, PRTFDC1, GABBR1, CTXN2, RSF1, KLK12, SLC13A4, PARG, USP39, TMEM221, PKN1, SH3RF1, IKBKE, SLC6A8, SLC12A1, MIGA2, FHIP1A,
PIGF, VAMP7, OGDHL, ATXN2, CARD16, RO60, FNDC10, TRMT6, ZNF208, ITPRIP, GARIN5A, HSF5, PHF21B, PPIL2, FAM237A, MRPL18, IFT74, KIF13B, SHOX, SUPT20HL2, AGO1, ZFP36L2, SUSD1, TMEFF2, TRMT2A,
FBLL1, MCC, E2F7, KCNAB3, OSER1, UBXN7, SORCS2, CHMP1A, SPATA33, ZBTB44, RNASEH1, H2BC4, UPK1B, WFIKKN2, PPP2R5C, RPTN, NIPAL4, OR2T10, ALDH1A3, PITRM1, GPA33, PPBP, PARP8, TRABD, ECRG4,
TSBP1, SPATA17, SLC31A1, OR10G2, SIRT7, SPC24, TLNRD1, LMBR1L, ENO4, NEDD9, APOM, BAG6, NCK2, TPM4, PRMT6, TMSB15C, TTC29, SERPINB2, FGF1, C8G, OR1E2, ITSN2, POLR3F, TNN, CNPPD1,
RGSL1, HCAR2, ACSM4, KMO, OR10W1, IL37, PFKFB2, TREML1, WNT8A, MOGAT3, CACNB4, KCNMB1, CCT3, CCNB3, TNK1, PRICKLE1, CHAMP1, SEMA6C, MYO3A, SLC5A9, DZANK1, CAPN13, LRP1B, APOBEC3A_B, CUL1,
RERE, MYH14, EXOC3L1, SMCP, CSF2, GCSAM, ARMC3, MYPN, OR52K2, WDR64, NEURL1, SLC1A3, AKNA, FAM236C, SPATA31G1, H2BN1, SERPINI1, TMEM69, PDCD10, WDR75, CCNO, NPIPA8, ADAT1, PALB2, AKR7L,
ZFP3, MAT2A, RESP18, DIABLO, IPO8, BIN3, CTDNEP1, CCDC83, ENC1, STAG3, MED29, TPBGL, TIMM10, ADSS2, ZNF593, VTI1A, GPR119, OR1E1, USB1, SKAP1, MRPS23, GOLT1B, ACAD11, KIAA0825, MEST,
CEP95, VIPR2, TMEM220, RNF139, RECQL, ACTR2, PLK4, TGFBR1, PRKAB2, SGPP2, OR2S2, CYB561D1, SPATA31A3, SLC26A7, DMTF1, FXYD6-FXYD2, SEMA3F, GJD3, PTCHD3, SPATC1, TTR, SLC48A1, BNC2, NOP53, MINDY4,
TCIM, TBXT, ARMH1, PDSS2, ASCL1, RPS6KA4, FAH, PCMTD2, DUSP8, ITGA4, CHST5, LGALS9C, SIPA1L2, KLHL17, SIGLEC12, LIME1, IL12B, NOC2L, EPX, MT1G, GALNT18, RASEF, COMMD3-BMI1, HOXB6, TUBG1,
LMBRD2, ZNF611, NDUFA2, CEP19, SLC16A9, RXFP3, GCLM, ZNF326, PXDNL, PTPRU, PYDC1, SPATA31C2, MOSPD1, RBL1, CYRIB, SELENOS, CCDC163, RTL4, LIF, ALOX12B, ACSS2, PHGR1, EFCAB14, ZFHX3, KCNV1,
TBCCD1, SUPT4H1, AQP12B, ASTL, RHBDL3, LRRK2, HTR1F, ANKRD33B, NPTN, DCAF6, S100A14, PHKB, IGFBP4, KCNK7, TMEM109, CRABP2, MRPL44, CROCC2, GPR42, CLPSL2, TNFRSF10B, DNAJB5, MSANTD1, MYNN, WNT9A,
HNRNPH2, KRTAP12-4, ERAP2, FOLH1, OR56A5, PRDM8, SP8, TMC8, BCR, ZFAND3, MPO, MPZ, ERC2, DDX28, GPR75-ASB3, TMEM82, OCSTAMP, MTAP, GIMAP2, SNX3, NOL7, CORT, FAM24B, SACK1C, SACK1A,
MAPRE2, PARP6, KRTAP10-11, KDM3B, SRSF5, FSIP2, SLC22A17, FEZ2, MBD4, ARHGAP1, C1QTNF4, SH3D19, PYROXD2, HS2ST1, APOBEC3G, CEACAM5, JADE2, SPRR2B, DUSP2, ZNF225, LCE3D, LCE3E, BGN, PDE4A, CARMIL1,
GSDME, QARS1, SELENOM, P3R3URF, PLPP5, SAMTOR, LNCEGFL7OS, YWHAB, WDR1, BAG4, SMIM7, GSR, RCC1L, BBLN, EXD3, SLC35F6, ERCC5, TMEM161B, FASTKD4, CENPA, NOXA1, POLG2, SKIC8, TCOF1, RIC8A,
TRAPPC10, RABGAP1, FOXH1, DNAJC28, ANKRD37, DGKA, AFTPH, TMEM214, CSE1L, CCT8, RPL13A, ACOT8, ZSWIM3, COG2, MRPL34, PPP1R16A, DPY19L3, TMEM116, BET1L, TMEM256, GPRC5B, SLC37A3, ACTBL2, CHORDC1, VCPIP1,
NECTIN2, SNRPD3, MRPS9, AGER, RWDD2B, ZNF277, COPS6, VWA1, HSD17B4, TIGD3, ZNF816-ZNF321P, DOHH, TARBP2, DAZAP2, ABCD1, GUCD1, CYP27B1, CHD1L, ZFYVE27, ACTR6, EFTUD2, ATN1, PDZD11, BNIP2, ENPP5,
GJA3, PIGH, PTER, POLR2C, OPCML, TTC7A, GPSM1, NKAP, TYROBP, QTGAL, NAA38, KRTAP11-1, TMEM165, BRIP1, ENO3, SRRD, XRCC1, EZR, LHX8, PDP2, UBAC1, DOCK7, TEFM, RCE1, TRAPPC9,
PTGR1, ALKBH2, UPF2, SPATA1, TBC1D10A, CDHR2, SHOX2, ACOXL, WDHD1, ACTR1A, JPH3, WFDC10A, SULT1C4, MFNG, ATP6V0D1, PADI3, ANXA4, CACNG8, APCDD1, SDC3, MRPL20, CDK16, KIF24, CANT1, NPRL2,
RPL27A, EML4, CLEC11A, LIN37, HCCS, IL5RA, NCF1, SMUG1, CD164, SLC16A13, ADGRE1, KBTBD11, ZNF436, TRIM66, CSDE1, CYB561A3, NAAA, S1PR3, GPR132, DLK1, LAMTOR1, ASB7, TRIM31, SF3B4, MGAT4B,
GRAMD1A, HPS4, YPEL4, ATP5PO, FDX2, TMEM121B, PTPN14, NCOA2, KNTC1, F12, SCIN, IBTK, NR2C2, RAB11FIP4, NIN, MMP24OS, LRRC27, PCDH20, SPRYD7, SOS1, INCA1, PRR35, HDGF, KRI1, DOCK10,
HOXD3, LCN1, DGCR2, CNPY4, GNA13, NUFIP1, TSPAN32, PAPPA, LCE2A, ATL3, REEP4, ARL6IP6, ISLR2, KRTAP12-1, ZNF160, MPP2, PRDM12, LIMD1, PCGF2, GLRA3, SHISA7, BHLHE40, RSPO2, CD300A, SPIDR,
SPRY4, EHD1, ARPC1B, KALRN, PLCG1, FOXQ1, GMPR, ID1, TMEM115, NCAPD3, PILRA, USP47, APOBEC3B, TMOD4, PCLAF, ODAD2, MTLN, MAP2K5-DT, PTPN12, LPCAT1, PDSS1, CNGB1, IGSF10, AIF1, KLC3,
SLC4A8, UTS2B, GLTP, ATRNL1, OR52K1, HNRNPC, OLFML1, ITM2A, ZSCAN10, CYP2R1, PIANP, SARNP, TSPAN10, LSR, PRSS58, ZNF385C, ZC3H4, RAB28, LAG3, MYOZ1, EPS15, ZNF395, ADAMTS19, TPH1, NDUFB8,
UGGT2, UBASH3B, TCEAL1, SESTD1, GTPBP8, TBC1D8B, KAT8, DEFB124, ADAMTSL2, TNFAIP6, FHL5, GIMAP8, MLST8, OSBPL6, TRPC3, CNTNAP5, HES3, TMEM151B, CD1C, LDOC1, YTHDC2, CSRP1, RAB43, KLHL38, LGALS7B,
DSCAML1, GZMB, RFWD3, NPFF, NYNRIN, C1QA, DOK1, NEDD4, OPRM1, SUCLG2, ACAP3, MARS1, XRCC4, SMIM15, NCBP2AS2, ZNF384, UBL4A, SCO1, WDR24, POLR1B, UMAD1, HMGN2, DACH2, DDX49, ARPC3,
TNPO3, ZNF528, DXO, PPEF1, SNRPG, RALGAPB, CHMP4B, TPD52L2, H6PD, PDAP1, CDKN2AIP, MAU2, MPZL3, TMX3, TXNDC11, HSP90B1, COA4, MIDN, RCHY1, ZBTB49, COQ10B, ZNF91, REXO1, PARS2, CCDC102B,
SLC35H1, HEXA, CPEB3, FAM91A1, TMEM131, CASP12, HEATR5B, SECISBP2L, TMEM182, ACKR4, BARD1, VPS36, GALE, EYA3, SNAI1, DHX34, LYPLA2, TRNT1, COX10, SART1, RAB12, ZNF669, ASF1B, MED27, TMEM147,
ZNF177, PEX2, PARK7, PPP4C, ZIC1, CYB561, NHLRC1, RSL24D1, FAM217B, ZNF79, ATP5F1E, NLRP2B, SLC67A2, BEX2, MXRA8, DNAJC13, ACLY, GTF3A, UBOX5, MYO10, HP1BP3, RCBTB1, ZNF740, ZFP28, EEF1AKMT4-ECE2,
ODAD4, KRABD4, DLGAP1, SLC7A6, NOTCH4, PSMD13, ERCC6, GLUL, CYP4X1, GOLGB1, EEA1, POLR3K, PCYT2, ARHGAP42, NSUN6, MEMO1, TWF1, TMX4, DDX56, DZIP3, NR4A2, SURF1, DDX23, CELA1, HAS2,
BRINP1, SEMA5B, SIRT3, DOCK4, HECTD1, UNC13D, SCGB3A1, MUTYH, CEP104, FAM178B, FPGT-TNNI3K, CIP2A, PUDP, LHFPL6, TRAPPC14, TMT1B, ZNF415, KRT19, GIGYF1, WASHC1, C1QTNF12, KRT32, CLINT1, ANO10, HNRNPL,
HERC2, HERC4, STIM2, SAMD8, FBXO41, WBP2, BMS1, DRD5, TRIM52, TIGD7, PRPF4, VOPP1, AGPAT4, ZNF318, FAF1, ALG11, POFUT1, R3HDM4, ZNF483, RIOK2, EMC2, ANK1, DHX33, PNOC, SMIM8,
ZSCAN25, ZBTB46, RGS7BP, KHNYN, PLAGL2, FGF20, IL4I1, EIF2AK4, KCNG4, PSME2, PHLDB3, FCAMR, DHFR, PEA15, SMIM44, WHR1, TESC, ALG2, ARPIN-AP3S2, SLC25A37, NFYA, HOXA3, NCKAP5L, RELA, KLK6,
EMX1, NANP, CSF3R, MYO1E, CPSF1, SEC61B, EML6, ZNF14, LILRA2, LENG8, GJD2, WNT9B, YARS1, CEND1, PCSK5, KCTD17, TAGAP, SNCG, PRIMPOL, SYNM, CUEDC1, NEK9, SPRN, TWF2, HHIPL1,
GEMIN7, RTN4RL2, ARL6IP4, EIF3A, BRAF, VCY, SMC1A, FBXW7, PNKD, HAUS5, LRCH2, CILP, PPIL1, IDH2, JTB, NDRG3, LOX, NKX3-1, MMGT1, MRPL3, SLC9A7, CFAP46, SAMD12, SYT10, KAT6B,
CARM1, BEND5, SMIM29, GUCA1ANB-GUCA1A, BCL3, RGS8, SFRP5, KRT6A, ZNF140, NUPR1, ERICH6B, ADGRA2, KPNA4, ITPKA, HLA-DMA, CAPZB, ASAH2B, ANXA5, GAP43, TMEM121, HMGN1, MROH1, PAM16, ATF3, PLXNB2,
OR2A42, CARD14, TOP1MT, CPNE5, IRF7, TELO2, VSX2, LRP12, RABEPK, MYT1, ZMYND8, TSPAN9, ACTL6B, LCE3C, RCAN3, HDHD5, CFAP119, ERLN, SPMIP5, TMEM167A, TPGS1, MRPL40, DHX38, BLOC1S4, MIMS1,
RNMT, ELAC2, EAF1, DLL1, EMC7, PGBD4, PMPCA, ENTR1, MTX2, ZNF235, NDUFAF8, TRMT112, PEF1, MRPL10, TADA3, LRRC46, UROS, PRDX5, TMEM222, EPN1, LIAT1, RMP64, KCNH3, IL17RA, TIMM23,
CARS1, CCDC71, EPB41L2, HELQ, BUD13, MAP3K11, PREX1, CSNK1G2, JMJD8, PIP4K2B, CLPTM1L, TRIM71, RBMY1D, MCM7, TIMCC, ZNF256, CHSY1, ZNF550, CDK20, RASGEF1B, SYCN, GTF2A2, MAGOHB, ZBTB26, HAUS1,
CA8, USF1, SYNJ1, ZNF688, ACTA2, ATP5F1A, METTL25B, OTULIN, LRIG3, PRMT9, SACK1H, FBXW11, MOB3B, LEPROTL1, NADK2, RICTOR, KRTCAP2, ANKRD30BL, CEACAM16, BCKDK, PSTPIP2, SMDT1, TMEM217, COBL, SIK2,
NAPSA, DDTL, TXNRD2, TMEM217B, DRC11, METRNL, NKX2-4, NOSIP, PRAME, RBPMS2, NECAP2, PLK2, SHPK, DCUN1D5, ATXN3, SLC35G5, ZCCHC9, KCNQ5, BCL11A, SEPTIN11, CHSY3, CASK, GIT2, IL17RD, NEK1,
FAM3B, CYP26C1, ERVMER34-1, WASL, IFNLR1, PIK3AP1, BPNT2, DCAF7, GAB4, ARRDC1, HIBADH, CACNA1H, PDE6B, IGSF21, ZNF224, SLC49A3, SLC45A4, FAM193B, OMP, NCK1, ZFAND5, ZNF346, MTA1, KLK1, PEPD,
STRN3, TENT5B, TUNAR, RFFL, CTSG, HLA-DOA, MUC7, NANOGP8, SH2D4B, HMGCS1, KLRB1, GLRX3, UBQLNL, RSPRY1, CSF2RA, CAV2, SCGB2A2, ARFGEF1, CIB3, CYP7B1, ZNF561, ZNF266, RASSF3, MUC20, OR1D5,
OR7A17, POLR3GL, KIAA0930, ANKRD34A, OR2W1, TAL2, EPB41, HGS, PARP9, CLEC12A, P2RY8, REG3A, OR51B2, OR6K2, PRRT1, SART3, SPDYE16, MTFR1L, STAC3, HTR3D, SYNPR, VAT1L, ASH2L, GPR31, COQ8A,
PSME3IP1, TAFA3, CSKMT, SLC67A1, ITGAM, OPA3, FKBP15, KCTD15, EEF1A2, SYNPO2, GDPD3, ZNF599, KIF7, MALT1, ZNF3, KRTAP19-7, PKM, EIF3G, SLC8A3, TCF15, IL17C, GRM4, FBXL4, SPATA6L, ZNF345,
TMEM140, CPSF6, SLCO1B1, TJP2, ZNF518B, LRRC2, FDPS, TRIM11, SMARCAL1, HMGXB3, MYO7A, ZMAT5, DHCR24, FBXO28, FASTKD1, SFT2D1, TMEM126A, FRG2C, TMEM106A, SPRY3, SMIM33, TEX13C, ZYG11B, SIRPG, FUT6,
OR6B2, PFKFB1, ASS1, CRYGD, OR5F1, PAX7, SHC2, CD1B, OR51G1, ZFYVE1, FAM90A26, OR6T1, ZNF439, CRACR2A, GPR135, HSPA12B, UTF1, SLC36A3, CT45A5, GJC3, TEX29, SPRR4, SKIL, SPAST, OR8B3,
OR5B2, B9D2, CDPF1, AFF3, GSTA3, KIFC2, GFRAL, PPIH, CD200R1, TAAR5, EPCAM, PPP1R14D, SEC14L3, ISL1, ISLR, TMSB4X, CLEC4E, CASP8AP2, KCNF1, AGGF1, NIPAL1, SERINC5, OAZ3, EMX2, PTPRCAP,
AHR, VNN1, OR2M3, UBQLN3, KRT38, CRNN, MAN1A2, AMMECR1L, KRTAP5-11, CCL23, CTNNBIP1, LRRC49, PALM3, RPL36A-HNRNPH2, TFAP2D, ZNFX1, TRMT2B, SCGB2A1, PDCD4, WDFY2, PRAM1, DCAF8L2, SLITRK3, ROM1, ARMCX1,
CHRM1, CYP2J2, MXD1, NCAPG, PRAP1, DMRTC1, PTPN4, OR2AE1, DNAJB8, CAMK2N1, OR1G1, ZNF396, POPDC2, LPP, ZBBX, TFCP2L1, PGM2L1, ANKRD30B, MRGPRX3, RDH16, RHOG, SETD3, ST8SIA1, KRTAP5-3, SPAG1,
LVRN, FAM110D, SPTB, OR5M10, COLQ, LGR6, ANKK1, IVL, RTN4R, ACVRL1, CRIP3, FBXW5, IGF2BP3, TMEM72, TLK2, OR13C9, F8A3, SCAF1, SEPSECS, SSTR3, WNK2, CHGA, SLC16A3, OSBPL7, CCDC69,
IQCJ, STRIP2, SCARB2, TCHH, TGIF2LY, TGIF2LX, PDLIM7, PSD3, AKR1C2, BTK, SPSB4, OR4F17, ACTG2, ECSIT, ST14, GCLC, SMPDL3B, RPL36A, ISM2, CTBS, SLC35D2, OAS1, DEFB1, MAGEB5, ARF4,
POLR2G, NPNT, CCDC93, ANLN, NAA30, SH3TC2, RNPEP, ZNF860, ST3GAL3, ST3GAL1, PLD4, PLEK2, STON1-GTF2A1L, SLC22A8, TBC1D7, CD70, OR52E2, GOLM1, COL3A1, TBC1D31, PAN3, ADGRG3, PHF12, SLC7A13, CCDC9B,
ATP5MC3, MATCAP2, FAM236B, SMIM35, IL6ST-DT, SPRR5, SERPINB1, RASA3, AKR7A3, CTSO, PLD3, PEBP4, TMEM61, TIGD1, UTP3, COIL, SLTM, PDCD2, EIF4E2, ZNF654, PPP1R35, TTF1, POLI, STRN, INTS4,
WDR55, NUDT1, ZNF808, PDIA4, GOLGA3, NDRG4, EIF2A, LBHD1, MAGEB6, TAF1L, GPBP1L1, RBIS, MRM2, ZNRD2, LIPT2-AS1, KRABD2, PPP3CB, PLA2G3, GFY, HOXA1, ACOT13, CHST10, TDP2, EPG5, RNF126,
ZC3H13, PIP4K2A, PURB, TESK1, ITPKB, PPP1R36, TTF2, SLC35E3, CENPW, P4HB, TDRD9, ROBO2, ZBTB45, FIP1L1, ZNF12, BLACAT1, ADAM30, LMF1, GTSF1, DPCD, PAF1, PANK2, MISFA, ERGIC2, PSMB8,
LTN1, ZNF839, ESPNL, ZNF414, ANAPC1, RFC2, FCHSD1, TRAIP, DOCK5, CRYBA2, TRAPPC4, CYP24A1, MAD2L1, RASGRP2, OR5W2, AGXT2, RPS25, CGB2, CD248, ARPC5L, TPSB2, MIEF2, MKRN3, S100A10, KDM7A,
RGS14, CKLF, ZBTB35, ZNF136, ZNF813, SETMAR, HCAR3, PRNP, ZNF672, DNAJC25, ABHD6, DBX2, EXOSC4, FUT7, CSPP1, PUS1, TK2, CLCNKA, AHSA1, NEDD4L, UCHL3, PAIP2, KIF1C, MAP4K5, TP53,
RNASEL, EMC3, EMC6, APPBP2, RXRB, INTS1, TCEAL6, NPTX1, RNF138, TAX1BP3, CORO6, PTK6, DNAJC25-GNG10, CD63, EHBP1L1, DIMT1, RPL35, SLC39A1, OR4S2, MFAP1, FANCD2, CEP152, CACNA1E, PDE7B, NME1-NME2,
CAPNS2, TIRAP, ATP11A, ARHGEF5, FBRSL1, CCNB1IP1, ARID3B, CFAP70, CETN1, ESPL1, KLHL36, KLHL33, TMEM91, GGT7, TRIM60, AMBP, ARF3, PEX12, APMAP, TMA16, DEPDC4, KCNAB2, SEMA3B, C1QTNF1, FURIN,
CDKN2C, SH2B3, TMED7-TICAM2, HIVEP1, SPATA24, PDCD6IP, TONSL, TMPRSS3, COMMD6, PDS5A, ZNF226, LCE3A, ZNF525, ZNF726, SPART, MRPL58, ARSL, MIGA1, DEPP1, ACTMAP, FNDC11, CFAP276, LHFPL7, ZNF593OS, PDK2,
PROK2, HSPA1B, OTUD7B, STARD4, ZBED1, DYRK3, DHRSX, TLN1, CTDP1, ZNF44, TYW1B, RAB19, MSX1, PCNX4, ELAPOR2, CHST3, LPCAT3, ALPP, LAMB3, GPR149, HMGB4, CYTH2, LSM5, DEXI, IP6K1,
IFFO1, DYNLT3, DOCK2, LAIR1, LCN2, MAN1A1, ACSF2, BCL6B, KCNK6, EDNRA, ALAS2, MRPL49, MRPS25, MCTP1, MYL12A, BATF2, C5AR2, CD83, CLASP1, MMRN1, CTRB2, CHML, GRIN2A, FBLIM1, NCCRP1,
FOXJ1, GMNN, ASCC2, ABHD16A, DNER, HIBCH, DNAI2, CRAT, CCR6, HSP90AB1, ING3, FAU, MRPL37, MTMR12, ANKRD13D, DSTN, BAZ1A, KRT86, ALDOC, BTBD1, MARCHF3, CARMIL3, FOXL3, MRFAP1L2, MIURF
